cell maturation
Rattus norvegicus, Gene Ontology annotations

The cellular developmental process, independent of morphogenetic (shape) change, that is required for a specific cell to attain its fully functional state.

Identifier: GO:0048469
Parent terms: is a cellular developmental process; is a anatomical structure maturation; part of cell development
Child terms with annotated genes: oocyte maturation (33); epithelial cell maturation (21); oocyte construction (4); osteoclast maturation (2); platelet maturation (1); neuron maturation (53); erythrocyte maturation (18); sperm capacitation (32)
Aspect: biological process
Evidence codes: IEA electronic annotation; ISO sequence orthology; ISS sequence or structural similarity

Genes annotated directly (2):
- Hes5 (hes family bHLH transcription factor 5): acts upstream of or within, ISO | involved in, ISS
- Rfx3 (regulatory factor X3): involved in, IEA; ISO

Genes annotated directly: acts upstream of or within, ISO (45):
- Angptl8 (angiopoietin-like 8)
- Ascl1 (achaete-scute family bHLH transcription factor 1)
- Bfsp1 (beaded filament structural protein 1)
- Bfsp2 (beaded filament structural protein 2)
- Bhlha15 (basic helix-loop-helix family, member a15)
- Btk (Bruton tyrosine kinase)
- Cbfb (core-binding factor subunit beta)
- Cdan1 (codanin 1)
- Cst5 (cystatin D)
- Ctnnb1 (catenin beta 1)
- Epas1 (endothelial PAS domain protein 1)
- Fance (FA complementation group E)
- Fgfr1 (Fibroblast growth factor receptor 1)
- Foxj1 (forkhead box J1)
- Fzd5 (frizzled class receptor 5)
- Galnt3 (polypeptide N-acetylgalactosaminyltransferase 3)
- Gata2 (GATA binding protein 2)
- Gata3 (GATA binding protein 3)
- Gba1 (glucosylceramidase beta 1)
- Gdf11 (growth differentiation factor 11)
- Ghrhr (growth hormone releasing hormone receptor)
- Hes1 (hes family bHLH transcription factor 1)
- Id2 (inhibitor of DNA binding 2)
- Ier3ip1 (immediate early response 3 interacting protein 1)
- Ihh (Indian hedgehog signaling molecule)
- Il15 (interleukin 15)
- Kcnma1 (potassium calcium-activated channel subfamily M alpha 1)
- Kctd9 (potassium channel tetramerization domain containing 9)
- Kdr (kinase insert domain receptor)
- Lcn6 (lipocalin 6)
- Lhx6 (LIM homeobox 6)
- Neurog2 (neurogenin 2)
- Nfix (nuclear factor I X)
- Pla2g3 (phospholipase A2, group III)
- Plp1 (proteolipid protein 1)
- Pou2f2 (POU class 2 homeobox 2)
- Pth1r (parathyroid hormone 1 receptor)
- Ren (renin)
- Runx2 (RUNX family transcription factor 2)
- Runx3 (RUNX family transcription factor 3)
- Sox10 (SRY-box transcription factor 10)
- Sox18 (SRY-box transcription factor 18)
- Sox8 (SRY-box transcription factor 8)
- Tusc2 (tumor suppressor 2, mitochondrial calcium regulator)
- Vegfa (vascular endothelial growth factor A)

Genes annotated directly: involved in, ISO (6):
Ccl19, Pparg, Ccl21, Rxra, Axl, Il21

Further genes annotated to more specific terms (162):
Semg1, Washc5, Lrrc7, Six3, Catsperd, Abl2, Pmp22, Mecp2, Cdkn1c, Catsperb, Spg21, Slc22a14, Dlg2, Lsm14b, Kcnq3, Farp2, Tal1, Pabpc1l, Diaph3, Mos, Fem1b, Hemgn, Ccr6, Akr1b1, Kdm1a,
Pde3a, Ythdf2, Fam20c, Dlg4, Cntnap2, Pgr, Nrxn1, Hif1a, Klf1, Scarf1, Fbxo41, Ccdc39, Esr2, Fgg, Bsph2, Slc26a3, Ank3, Nlgn1, Dmc1, Bsph1, Ercc2, Catspert, Hoxb13, Tdrd7, Catsper2,
Kcnq2, Brca2, B4galt6, Npr2, Anks1a, Kcnb1, C3, Dld, Ccnb1, Catsper4, Rnase9, Svs3a, Nemp1, Tmem79, Dazl, Hbz, G6pd, Pla2g10, Cntn2, Cabyr, Gja1, Ptk2b, Heatr3, Sclt1, Pld6,
Tmigd1, Pdgfb, Nr4a2, Asb7, Cdk1, Ropn1, Catsperz, Iqcf1, Sptbn4, Zbtb7a, Gpat4, Mxd3, Irx5, Zar1, Bap1, Xbp1, Tdrd5, Gnaq, Rab24, Tgfb1, Vsx1, Catsper3, Edn1, Smim45, Nfasc,
Pebp1, Rnd1, Si, Trip13, Plek2, Abhd2, App, Cftr, P2rx5, Cdc25b, Cspg4, Zar1l, Actl6b, Ednra, Efcab9, Tdrd6, Klf2, Ereg, B4galt5, Hoxa5, Foxa1, Ropn1l, Tut4, Adgrb3, Rac2,
Slc26a6, Foxo3, Rec8, Spink1, Akap5, C1ql1, Tfcp2l1, Washc1, Gldn, Septin4, Rb1, Kcne1, Prkaca, Hdac6, Lgi4, Rps6ka2, Rxfp2, Svs3b, Tut7, C1qa, Defb1, Fev, Pcsk4, Ret, Tyms,
Rac1, Fbxo5, Epha8, Kcnip2, Myoc, Cdkn1a, Ntn4, Nrcam, Nppc, Insl3, L3mbtl3, Zmynd12
